Cell cycle
Rattus norvegicus, miEAA, KEGG mature

microRNAs (24):
rno-miR-26b-5p, rno-miR-222-3p, rno-miR-181a-5p, rno-miR-30c-5p, rno-miR-221-3p, rno-miR-322-5p, rno-miR-363-3p, rno-miR-30b-5p, rno-miR-34a-5p, rno-let-7a-5p, rno-miR-146a-5p, rno-miR-29a-3p, rno-miR-18a-5p, rno-miR-499-5p, rno-miR-1-3p, rno-miR-98-5p, rno-miR-129-5p, rno-miR-15b-5p, rno-miR-106b-5p, rno-miR-200a-3p, rno-miR-338-3p, rno-miR-16-5p, rno-miR-30a-5p, rno-miR-93-5p
